retinopathy of prematurity
Danio rerio, Alliance of Genome Resources disease annotations

A bilateral retinopathy occurring in premature infants treated with excessively high concentrations of oxygen, characterized by vascular dilatation, proliferation, and tortuosity, edema, and retinal detachment, with ultimate conversion of the retina into a fibrous mass that can be seen as a dense retrolental membrane. Usually growth of the eye is arrested and may result in microophthalmia, and blindness may occur. (Dorland, 27th ed)

Identifier: DOID:13025
Synonyms: premature retinopathy; Prematurity Retinopathies; Prematurity Retinopathy; Retrolental Fibroplasia; Retrolental Fibroplasias
Parent terms: is a retinal disease; is a Premature Infant Diseases
Evidence codes: IEA electronic annotation

Associated genes (51):
- mhc2dgb (major histocompatibility complex class II DGB gene): implicated via orthology, IEA based on HLA-DRB1 (Hsa)
- mhc2dbb (major histocompatibility complex class II DBB gene): implicated via orthology, IEA based on HLA-DRB1 (Hsa)
- igfbp3 (insulin like growth factor binding protein 3): marker via orthology, IEA based on IGFBP3 (Hsa)
- mhc2dcb (major histocompatibility complex class II DCB gene): implicated via orthology, IEA based on HLA-DRB1 (Hsa)
- notch1b (notch receptor 1b): marker via orthology, IEA based on Notch1 (Rno)
- mhc1zea (major histocompatibility complex class I ZEA): implicated via orthology, IEA based on HLA-B (Hsa)
- ccl35.2 (chemokine (C-C motif) ligand 35, duplicate 2): implicated via orthology, IEA based on Ccl2 (Rno)
- ntn1a (netrin 1a): marker via orthology, IEA based on Ntn1 (Rno)
- efnb2a (ephrin B2a): marker via orthology, IEA based on Efnb2 (Rno)
- mhc1zja (major histocompatibility complex class I ZJA): implicated via orthology, IEA based on HLA-B (Hsa)
- ghrl (ghrelin and obestatin prepropeptide): marker via orthology, IEA based on Ghrl (Rno)
- kdr (kinase insert domain receptor (a type III receptor tyrosine kinase)): marker via orthology, IEA based on KDR (Hsa), Kdr (Rno) | implicated via orthology, IEA based on Kdr (Rno)
- flt1 (fms related receptor tyrosine kinase 1): marker via orthology, IEA based on Flt1 (Rno)
- mhc1zfa (major histocompatibility complex class I ZFA): implicated via orthology, IEA based on HLA-B (Hsa)
- serpine1 (serpin peptidase inhibitor, clade E (nexin, plasminogen activator inhibitor type 1), member 1): implicated via orthology, IEA based on SERPINE1 (Hsa) | marker via orthology, IEA based on Serpine1 (Rno)
- mhc2dab (major histocompatibility complex class II DAB gene): implicated via orthology, IEA based on HLA-DRB1 (Hsa)
- mhc1zba (major histocompatibility complex class I ZBA): implicated via orthology, IEA based on HLA-B (Hsa)
- ptafr (platelet-activating factor receptor): implicated via orthology, IEA based on Ptafr (Rno)
- dll4 (delta like canonical Notch ligand 4): marker via orthology, IEA based on Dll4 (Rno)
- icam3 (intercellular adhesion molecule 3): marker via orthology, IEA based on Icam1 (Rno)
- ihha (Indian hedgehog signaling molecule a): implicated via orthology, IEA based on IHH (Hsa)
- hgfb (hepatocyte growth factor b): marker via orthology, IEA based on HGF (Hsa)
- vegfab (vascular endothelial growth factor Ab): marker via orthology, IEA based on VEGFA (Hsa), Vegfa (Rno)
- il10 (interleukin 10): marker via orthology, IEA based on IL10 (Hsa)
- ephb4b (eph receptor B4b): marker via orthology, IEA based on Ephb4 (Rno)
- igf1 (insulin like growth factor 1): marker via orthology, IEA based on IGF1 (Hsa), Igf1 (Rno)
- mhc1zda (major histocompatibility complex class I ZDA): implicated via orthology, IEA based on HLA-B (Hsa)
- ndp (norrin cystine knot growth factor NDP): implicated via orthology, IEA based on NDP (Hsa)
- nos1 (nitric oxide synthase 1 (neuronal)): marker via orthology, IEA based on Nos1 (Rno)
- mhc1uma (major histocompatibility complex class I UMA): implicated via orthology, IEA based on HLA-B (Hsa)
- vegfaa (vascular endothelial growth factor Aa): marker via orthology, IEA based on VEGFA (Hsa), Vegfa (Rno)
- ntn1b (netrin 1b): marker via orthology, IEA based on Ntn1 (Rno)
- hgfa (hepatocyte growth factor a): marker via orthology, IEA based on HGF (Hsa)
- mhc1zca (major histocompatibility complex class I ZCA): implicated via orthology, IEA based on HLA-B (Hsa)
- epob (erythropoietin b): marker via orthology, IEA based on Epo (Rno)
- nos2b (nitric oxide synthase 2b, inducible): marker via orthology, IEA based on Nos2 (Rno)
- epoa (erythropoietin a): marker via orthology, IEA based on Epo (Rno)
- epor (erythropoietin receptor): marker via orthology, IEA based on Epor (Rno)
- efnb2b (ephrin B2b): marker via orthology, IEA based on Efnb2 (Rno)
- ccl38.6 (chemokine (C-C motif) ligand 38, duplicate 6): implicated via orthology, IEA based on Ccl2 (Rno)
- ihhb (Indian hedgehog signaling molecule b): implicated via orthology, IEA based on IHH (Hsa)
- il1b (interleukin 1, beta): implicated via orthology, IEA based on Il1b (Rno)
- nos2a (nitric oxide synthase 2a, inducible): marker via orthology, IEA based on Nos2 (Rno)
- serpinf1 (serpin peptidase inhibitor, clade F (alpha-2 antiplasmin, pigment epithelium derived factor), member 1): marker via orthology, IEA based on Serpinf1 (Rno) | implicated via orthology, IEA based on SERPINF1 (Hsa)
- ccl38.1 (chemokine (C-C motif) ligand 38, duplicate 1): implicated via orthology, IEA based on Ccl2 (Rno)
- angpt2a (angiopoietin 2a): implicated via orthology, IEA based on Angpt2 (Rno) | marker via orthology, IEA based on Angpt2 (Rno)
- si:ch73-208g10.1 (si:ch73-208g10.1): marker via orthology, IEA based on Icam1 (Rno)
- sod1 (superoxide dismutase 1, soluble): implicated via orthology, IEA based on SOD1 (Hsa)
- ephb4a (eph receptor B4a): marker via orthology, IEA based on Ephb4 (Rno)
- mhc1uba (major histocompatibility complex class I UBA): implicated via orthology, IEA based on HLA-B (Hsa)
- mhc2d8.45b1 (major histocompatibility complex class II d8.45b1): implicated via orthology, IEA based on HLA-DRB1 (Hsa)
